negative regulation of fatty acid oxidation (GO:0046322)
Mus musculus, miEAA, GO Annotations mature

microRNAs (2):
mmu-miR-199a-5p mmu-miR-214-3p
